# histone H3K4 dimethyltransferase activity

Organism: Homo sapiens
Source: Gene Ontology annotations
Aspect: molecular function
Evidence codes: IDA direct assay; IEA electronic annotation

Catalysis of the reaction: L-lysyl4-[histone H3] + 2 S-adenosyl-L-methionine = 2 H+ + N6,N6-dimethyl-L-lysyl4-[histone H3] + 2 S-adenosyl-L-homocysteine. This reaction is the successive addition of two methyl groups to the unmethylated lysine residue at position 4 of histone H3, producing histone H3K4me2.

Genes annotated directly (1):
- NSD3 (nuclear receptor binding SET domain protein 3): enables, IDA PMID:16682010; IEA

Identifier: GO:0140946
Synonyms: histone H3K4 dimethylase activity; histone lysine N-dimethyltransferase activity (H3-K4 specific)
Parent terms: is a histone H3K4 methyltransferase activity
